Gene set: clubbing of toes
Species: Homo sapiens
Database: Harmonizome dataset HPO Gene-Disease Associations
Description: Terminal broadening of the toes (distal phalanges of the toes). (Human Phenotype Ontology, HP_0100760)
Link: http://compbio.charite.de/hpoweb/showterm?id=HP:0100760
Set type: phenotype
Association: gene-phenotype associations by mapping disease genes to disease phenotypes
Measurement: association by data aggregation

Genes (25):
BRCA2, FANCF, FANCA, HPGD, NOTCH2, ARID1B, FANCI, FANCG, RAD51C, RHBDF2, PALB2, GJB6, FANCM, FANCL, SMARCA2, PSMB8, BRIP1, SLCO2A1, FANCD2, FANCE, PIGL, ERCC4, FANCC, FANCB, SLX4
